# RBFOX2 (RNA binding fox-1 homolog 2) (part 4 of 6)

Organism: Homo sapiens
Source: GTRD 20.06
Method: at least one ChIP-seq meta-cluster of the factor in the promoter, -1000 to +100 bp from the transcription start site

Bound genes, continued:
WDR93, AC108002.1, STRIP1, USP28, SLC25A5, ARVCF, POP4, ABCC6P1, LINC01623, PDGFB, TMEM177, PPP2R1B, SRRM2-AS1, KLHL8, GRK3, HBQ1, ENSG00000237978, GTF2IRD2, SYNJ1, ISCA1, PDCD5, AMH, GPR176-DT, MRPS28, JMJD8,
C5orf24, ZNF879, CRELD2, INPP5E, PPP6C, VPS37B, S100A13, UNC5B, MINDY2, ZGPAT, GNB1L, CORO1B, ZNF684, FUT1, ENSG00000274547, ENSG00000249741, COXFA4L2, SLC35B4, KLHL22, ZNF285, SFI1, INSIG2, LDB1, EIF4ENIF1, GTF2IRD2B,
TTC8, HYCC2, C11orf68, KDELR3, OTUD4, THUMPD3-AS1, WASF3, ANKS3, CCDC170, MIR3661, LOC101928622, DSG2, RPS16, ZFHX3-AS1, INSM2, B4GAT1, IQGAP2, DDX1, ENSG00000277968, THOC7, MYEOV, QNG1, ENSG00000259827, SNX10, ENSG00000250986,
H2AC17, EXOSC2, PRCD, RN7SL1, LAMA5, PLEKHO2, HNRNPA1, KAT6A, CTNNAL1, SNORA51, RAD23B, NGEF, CLPTM1L, AGFG2, PSEN2, GIPR, HIPK2, HLA-H, AC003688.2, AC011815.1, RABIF, SLC4A8, SLC29A2, ALMS1, ZNF460-AS1,
SOWAHD, NCK1, TTC32, DMAP1, SCAMP5, PLEKHM1, PKD1, AC005845.1, SOX5, JPT1, KCNH5, PEA15, INTS10, VDAC1, FAM221B, CCDC138, RTBDN-AS1, GLIPR1, AP003680.1, SEPTIN4, SEC22A, TSHZ1, NAP1L4, ALG6, IRF2BPL,
HAPLN1, LINC02321, ZNF696, POLR2D, EML4-AS1, BHMT, ENSG00000176933, FBXO25, STOML1, PFAS, ANXA9, PSMC3IP, USP16, GPN1, ODF2, DOK1, PAXBP1, MPND, DENND5A, PPAT, ENSG00000266673, LCORL, ENSG00000276386, AC027601.3, PLA2G15,
LBX2, AL449266.1, XPO1, TEX2, CEP152, DMWD, RAB3IP-DT, TAF12, CNTNAP1, RICTOR, RPL7, ACIN1, ZNF658, PGD, AC090607.5, PTPRD-DT, CCNT2, CLCC1, LINC00896, SSH2, AL691432.2, AC010205.1, LINC02018, RNVU1-21, RN7SKP168,
GPAT4, LINC01260, WARS1, REXO1, STXBP2, AC022201.2, PDIA3, ARFIP1, AL353803.4, ENSG00000259692, NTRK1, FOCAD, PWWP2A, WDR83, KIAA1143, ENSG00000261416, ENSG00000263934, MCUB, TAF9, MTPN, COL6A1, BAP1, TICAM2, MRPS26, TM6SF1,
ATXN7L3, GATB, KDM3A, AL133346.1, MAP4K1, LHX4, PIM2, PGM3, CYP2R1, GPS1, LINC01619, AC098614.1, RBCK1, PLA2G4C, KLHDC8B, GAR1, SLFN13, CCDC28B, RESF1, FBXO28, NARS1, PDSS1, MIR6827, TAT-AS1, MAGEA12,
ARRDC2, YIPF4, OPA3, RNU6-797P, AC084117.1, TAF1, AC005625.1, CENPM, HEXB, ENSG00000275645, ENSG00000236643, ZNF566-AS1, NPL, CTBP2, TNPO3, AC096536.2, ENSG00000283233, GPHN, PPM1L, AC110285.2, GTF2H1, MRPS24, ENSG00000226942, TOMM20, FAM43B,
REST, WARS2-AS1, ZNF547, PGF, RALGPS2, UBE2D1, RBBP9, ELK4, AC009088.2, FZD6, NCAM2, CFB, RPL24, GNB4, MIR759, ENSG00000264443, ENSG00000258446, ENSG00000244167, RANGAP1, PRIMPOL, PHLDA1-AS1, CDKN3, CD44, TENT5A, RNA5SP21,
CNBD2, WASF1, RNU1-1, RIPK2, AL353807.2, AL136172.1, GRB2, CAPN1-AS1, NEBL, S100A16, AC010761.3, THEM6, METTL23, C1orf198, PRKRA, MXRA8, ENSG00000276116, NPC1, AC090912.1, TMA16, DPF3, PIEZO1, IRS1, PSME3, MIR96,
USP40, NUP50-DT, SHF, ZNF500, RWDD1, SAMSN1, AFDN, LINC00528, DDX31, CFAP20, ZSCAN5A, ENSG00000226864, RRP7BP, PCNX3, ZFR, TERLR1, ZNF496, POPDC1, ACTN1-DT, LRRC14, SIRT3, ENSG00000181135, AC131009.3, PGLS, EIF2B3,
CGB7, C4orf46, THOC2, RPS6KA5, SIRT6, AMER1, INSIG1, CSTF1, ENSG00000258674, ZNF767P, NARF-AS2, AC124861.1, ARRDC1, NBEAL1, DPF2, SNORA27, ZFP91, LOC101927687, AL161729.1, VAMP2, SEPHS1P6, NECTIN2, ZC3H8, MTTP, DND1,
ENSG00000235354, MIR1915HG, LINC02762, ACKR2, RNVU1-27, ZNF148, ENSG00000237436, MIR4429, CYB5A, NLRP1, PUS3, KATNAL1, ENSG00000274647, OPA1, LEO1, MIMS1, VPS13A, AKR1D1, MED28-DT, SGO2, MIR3663, SLC44A3-AS1, ENSG00000230084, UQCRH, DUSP6,
SLC44A3, SAMD4B, RO60, HHEX, ATP5IF1, PTPRN, RPL11, TGFBR3L, UXT-AS1, WDR75, PEX2, PIK3R3, ENSG00000247317, STRAP, ENSG00000280537, MIR200A, ABCG8, ARL11, ERMP1, SLC71A3P, ENSG00000267530, CRTC2, PTER, SPICE1, AADAT,
DUSP23, ENSG00000278909, DGKA, PDGFA, ENSG00000267299, GDF5, SLC12A5-AS1, ZNF181, DEPDC7, NBPF11, COX7B, CDK10, RHOV, TAF1C, ZSWIM3, RELT, DRC10, CPLANE2, AC124067.4, TLE6, VTN, RGL1, HDAC11-AS1, SUGP2, MALT1,
BCLAF1, C22orf46P, PHB2, QRSL1, TMEM145, MRPS33, AC010542.5, CITED2, CDC73, ZFAND4, DOK3, APBA3, ALG1L10P, AC010504.1, AC003101.2, FAM216A, ENSG00000225693, FBXO34, ADAM10, STAG2, C18orf32, DGCR6L, TMEM219, PLPBP, AC009053.2,
ZMYND19, FZD5, FUCA1, TMEM60, RIT1, WDR38, ERCC3, SLC5A6, AHNAK2, TNIK, HLX-AS1, RNF5, UQCC5, TK2, FBXW9, SRSF2, ITGB1BP1, ANAPC10, MIS12, TTYH1, AC090116.1, ZBTB26, ENSG00000269095, LOC122526780, CCDC9B,
AC138512.1, ZCCHC4, AGPAT3, RCN1, NLK, RHBDD1, ZC3H12D, HSPA4, CXorf38, FUT5, ATP5F1E, GLYCTK, ENSG00000251569, ENSG00000279152, ENSG00000260404, AC034102.3, GALNS, PPP1R2, ENSG00000280046, H2BC17, DYNC2H1, ENSG00000173366, MIR4493, LOC124904695, AC067930.1,
CDKN2B, TMT1A, KCNMB3, PCDH10-DT, DLX6, GATAD2B, AL357033.3, ENSG00000280159, TIGD3, IKZF2, ENSG00000280186, MIR4710, STX1B, EBF4, C2orf15, PCDH1, P2RX4, ENSG00000139323, ENSG00000234494, PEX5, CTDP1-DT, MIR6826, SRP14-DT, HINT1, BROX,
BHLHE40, LINC00881, LINC02226, PARD3, YBX1, HSPBAP1, TMEM266-AS1, PRANCR, ENSG00000258125, ENSG00000238132, GSKIP, TMEM191A, CFAP418-AS1, DDX46, AC109492.1, ENSG00000230091, PMPCA, ZNF892, HDAC8, RPL14, ASPH, NDUFA2, AC087190.2, SPTSSA, ULK3,
G2E3, NCR1, RPLP2, NAAA, BOLA1, GTF3C2, CRTC3, CCDC93, DGLUCY, LINC02897, PRDX6, LRG1, SECTM1, ENSG00000167807, EEF1E1, ENSG00000231188, CNNM4, MRPS18C, ENSG00000214189, ZNF436, LINC01703, IRS2, MIR4449, OIP5-AS1, RNU6-930P,
PLAC8, HMGN3, FUT6, ENSG00000273674, EIF1, SRP54, KATNA1, ZNF480, TEX9, ENSG00000272967, EPN2, TPI1P2, CSPP1, KEAP1, ERI3, ALKBH6, TBCCD1, LAMC1, ANPEP, ENSG00000234352, NCOA3, TOM1, SCAF11, LYPLA2, ADAMTS7,
PIGA, SLC17A1, AC010761.1, LSM1, MED24, SNORA77B, CHPT1, LARP1B, MPG, ACSL5, ZC3H15, FMNL1, RNF144A, MNX1, NID1, ZNF556, FGD5-AS1, PAOX, ENSG00000261886, CPD, SLC12A9, ENSG00000237655, KCNIP2-AS1, ENSG00000250159, SOHLH2,
GPX3, RNF216P1, CLDND2, MIR130AHG, ZNF568, AREG, MORN2, ENSG00000242756, TMEM258, TM4SF1-AS1, POLR3F, CHRNA7, MLLT10, PPP2R5C, WWTR1, PEX16, RNF10, AL355075.4, NUDT6, RIPK1, CTTNBP2NL, MIB2, TMX3, LMBR1L, CASC9,
SQLE, SEMA4A, C2CD2, PGR, ENSG00000261487, SGSM2, AC092171.4, DEMA1, LSM5, GMPPB, COQ6, UBC, SPAG17, METRN, CTPS1, SSH1, CRYBA2, LOC105372430, GIT1, MIR4479, RAD51-AS1, BRD10, HSPA6, ARHGAP17, LOC102724159,
ENSG00000163156, FOCAD-AS1, PPP1R15A, CNST, SYTL1, ATG7, ZNF16, COG7, UICLM, UTP11, ENSG00000279673, TRMT10C, AMMECR1L, TNK1, VPS29, LRRC8A, ENSG00000266824, RIDA, RGS16, C8orf58, AL391834.2, PLEKHM1P1, ST6GAL1, ENSG00000253428, OTUD3,
ZFC3H1, CEP85, ARL8A, SOX13, ZNF292, SHISA4, ENSG00000254842, ENSG00000244627, CDK5RAP3, MARK2, ENSG00000272476, RCL1, SLC16A5, AC009704.2, ADAM17, SEMA3B, AL807752.3, TADA2A, MIF4GD, PPP1R42, PIDD1, KIF12, TCF3, C10orf88B, GPR155,
PARP16, GHDC, PAQR4, HAP1, KIF4A, CYP2D6, RPUSD1, ENSG00000274775, AC025283.2, GUCY1A1, KIAA0319, BDNF-AS, TCEAL8, RNF227, CKAP2-DT, ZNF710, ENSG00000254010, TSACC, ARFIP2, ENSG00000214439, CDC14B, PELI2, ANKRD16, ENSG00000224467, FOXO4,
DEDD, CDC20-DT, UBE2I, FAAP20, PRKCZ, PTGFRN, NPM1, AC002480.4, CPN2, ENSG00000258777, LAG3, ACBD3, MESD, KCNC3, UBE2E1, PTGES3L-AARSD1, ODAD3, ENSG00000270673, HVCN1, AC010654.1, MAFTRR, ENSG00000224579, DGKE, SBNO1-AS1, CFAP61,
KCNH3, BRIX1, IL20RB, TMCC1, MIR6790, KLHL17, AMZ2, ADAMTS14, TESC, SLC25A32, METTL16, THAP6, BTBD19, UBE2E3, SLC6A6, CAMK2D, MLXIP, WEE1, ENSG00000255236, ENSG00000266994, MIR7-3HG, PSMC6, C1orf116, HSPB7, H3C4,
YAE1, WNT11, AGRN, FOXP4-AS1, ABCA10, ZRANB2-DT, GNAS-AS1, CAMSAP3, ACTR8, ENSG00000261717, STAT2, RPL23AP89, BORCS5, UBE2B, PRP4K, DCTN3, PFN4, LINC02090, TET3, ENSG00000267121, BBLN, AC008937.1, HELZ2, TNFRSF12A, PNCK,
ENSG00000244239, INTS8, AC103702.1, AC007663.3, UNK, KANK3, SEC14L2, LOC101928565, IMPA1, U47924.1, ZMYND15, AC145207.2, ZNF322, C5orf47, ENSG00000225138, MED19, MIR4695, BTBD7, AC098850.2, LOC124904048, BCS1L, TLCD4-RWDD3, CIRSR, LINC01686, PLXNB3,
PLAU, RND1, MNS1, BRMS1, IFI35, LINC01273, ITGA2, HOXB4, LLPH-DT, PDE4DIPP6, APC2, LCA5L, ARHGEF39, ENSG00000232480, TUBB2A, ATXN7L3B, AC004839.2, OSM, GEMIN7, HPS6, ATG10, SMCO4, IGFBP1, ATE1, NFATC2IP-AS1,
PATL1-DT, ZNF625, ITCH, RNVU1-7, LINC02193, STAU2, MAP2, E2F7, NEK7, LINC01012, ENSG00000253695, TRIM59-IFT80, NALT1, AC117473.1, RBL1, PPP6R1, TBC1D10B, RFX7, PKD2L2, ABCD3, DLGAP5, CENPP, AC074050.2, RFK, ENSG00000271918,
NOL12, WSB1, CDKAL1, HCP5, MIR1470, ZSCAN22, ENSG00000158169, TMEM121, PPT2-EGFL8, ENSG00000259215, ATF1, RNU5A-8P, LIN7C, NSMCE4A, TPM3P9, PEX11B, NDUFB5, CFL1, SSX1, TRIM11, SWI5, ENSG00000275674, ENSG00000277269, SYN1, EDRF1-DT,
SP4, MIR373, LOC101927344, MBNL3, ZNF300, ENSG00000231304, ENSG00000240063, CDCA8, LINC01770, CCNQ, AC044849.1, ABHD8, ANKMY1, PEG10, B4GALNT1, NIT1, SCRIB, FAM53B, AL139130.1, TMX2, ZNF726, ENSG00000228791, RNF31, KIFBP, CAPN1,
AC134772.1, GDE1, AC009309.1, LRRC37A6P, ENSG00000268173, SMS, ZG16B, GSTZ1, AC008115.1, SETBP1-DT, TRIB3, SNORD57, TCEANC, MICA, ZNF133, ENSG00000267751, SPOP, ENSG00000273340, NELFE, GATC, MEGF11, LINC01890, DENND2B, NORAD, OSBPL5,
MRPS6, PRDM11, ANKMY2, HSD11B1-AS1, HMCES, ASB7, ISL2, ATOH8, TSPAN32, GID4, NINL, BZW2, C1orf159, ENSG00000283403, ENSG00000239569, LINC00629, PDS5B, RBM17, RIOK1, ENSG00000260608, SCLY, AC091212.1, AL359397.1, DTNBP1, PITPNA-AS1,
CD46, CDC14A, KLHL2, ENSG00000204709, CA13, LIN7B, SAT1, ENSG00000267157, TFIP11, SEPTIN7P11, EIF5, LINC02482, CNOT10, CENPA, ENSG00000279095, CLN8, ZNF544, FAM86B1, CHMP2B, AC109322.1, MYH14, TOR1AIP2, FA2H, KLF16, AC004156.1,
IFITM1, MIR4259, ENSG00000262810, LMO3, FABP5P3, BICC1, USP2, TFDP1, AC087289.2, KRT80, ENSG00000273137, ZNF780B, LRRC9, PMS2P3, SH3BP2, TOMM40, ST3GAL5, FGF14-AS2, CRYBB1, CHMP6, SMC1A, LRBA, ENSG00000225979, TM9SF3, CLIP3,
ATG12, ENSG00000268575, DEF6, MFN2, VWA5A, AC009831.1, NDUFV3, ZNF891, DTNA, AL365330.1, ZNF250, CDC26, ASTILCS, PRELID3B, RASAL2-AS1, HAAO, MIR210HG, IKBKE, GGT6, ZNF594, ENSG00000248050, TMED10, AC009127.1, PMS1, CSNK1G2,
DOK2, CCSAP, AC006581.1, PHKG2, NKILA, ZFP2, AC135048.3, HIGD2B, SYNRG, WDR35, NUPR1, SCN5A, ZSWIM9, PIGS, ENSG00000259685, FBXO48, DHX30, PCMTD1, ENSG00000267518, WBP2, IDH3A, FAM218A, CNKSR3, TNFRSF10B-AS1, ZIM2,
NKPD1, ENSG00000282996, OPHN1, AGO4, ADAT1, U2AF1L4, GLRB, TRIM27, SNORD38A, LBH, PSMB3, RNU6-287P, AL157904.1, TULP2, FKBP9P1, ENSG00000280326, SLMAP, LIG3, HAGH, ATP7B, WHRN, LINC00339, CTR9, MRPL53, PRAP1,
UFL1, LINC01898, USP53, TRPV2, NDFIP2, LRIG3, OSER1-DT, AXL, RAMP2, ZNF202, HAUS6, MAML3, WFDC3, TIAM2, AMD1, APOBEC3H, ENSG00000179101, CEP89, MYCBP, FIG4, SPINK4, DNAJC25-GNG10, ENSG00000281311, AC007493.2, MED11,
ENSG00000279584, AC079766.1, HAUS5-DT, EBPL, PMAIP1, RREB1, SBF2, KIAA1217, HDAC3, MIR3187, DLG5, TMED5, SLC38A7, ENSG00000279859, STRADB, NECTIN1, TCIM, MAFB, ZNF48, CCDC25, WASHC2FP, PUS1, KIN, GFM2, CLCN6,
PGM2, ACAD9, AC242842.1, NXPE3, FMN1, SLC16A1, SYT10, ENSG00000267261, SLTM, ACOX1, SMIM22, HYCC1, PCDHGA3, FDFT1, TSTD2, AKIRIN2, FBXL2, GREB1, SURF2, USF1, GAL3ST1, ENSG00000273047, FIZ1, PRMT3, TEN1-CDK3,
AHCTF1, BET1L, NOL6, SP8, RORC, ENSG00000255432, LRRK2, PGBD2, ENSG00000196951, TOP6BL, ENSG00000272162, NOTCH1, CDNF, TRERF1, ZNF569, ZNF57, TEAD1, MAP3K2-DT, RSL24D1, NQO1-AS1, CCDC87, CSE1L, AC138932.2, ZNF784, IFIT5,
DPP4, RNA5SP478, MPLKIP, FOXH1, SLC25A10, ABCA13, AC126175.2, ORMDL2, STX2, GTSE1, RAB20, AC103952.1, RNF7, ENSG00000266929, TAX1BP1, DMKN, BAIAP2-DT, NICOL1, ENTPD1-AS1, LOC105378482, FAM120C, ZNF583, MFAP4, PFDN2, C3orf86P,
HIPK3, COA1, ENSG00000263620, SKI, MMS22L, ENSG00000258592, SHMT1, TRA2A, NDFIP2-AS1, LOXL4, RAD51AP2, ENSG00000272269, AMBRA1, RNF19B, TOP1MT, AC091271.1, FBXO11, CFAP251, PLEC, TMEM265, CDKL2, TRPC1, TXLNGY, SLU7, BTG3,
PTBP2, XYLB, PMF1-BGLAP, PEX14, PIGX, AP1B1, ENSG00000229666, ZNF860, CAMTA2, SNORD32A, ENSG00000261582, TRIP10, ZNF28, SEL1L, ENOSF1, AP001178.1, KPNB1-DT, AC026191.1, KRT18P55, KIAA0586, IL12B, ENSG00000273249, SNORD58B, SLC39A10, NUCKS1,
EPHB6, SMARCA1, HTR7, RBX1, MIR3180-4, DDN, PDAP1, TRIM2, PDHA1, ABCG5, MIR126, F10-AS1, LSP1P4, CPVL, RAB9A, POU2F2, VWA1, DAPP1, CCDC106, CRYBB2P1, KLK8, KIF9, RNVU1-26, ABCE1, RND2,
CREG1, DDX11-AS1, ACTA2, PSORS1C1, MAP3K5, MON1B, ZNF554, OSTC, ENSG00000244265, SLC35B2, ATF4, RPL29, TMEM102, TRAF4, DTWD1, ENSG00000250264, ABRAXAS1, SDHAP4, TIPARP, BEX4, APLP1, PSMA3, AC004832.5, ETV4, SCARB2,
CEP41, SPATS2L, APIP, PRTFDC1, NYAP1, IPPK, NEK10, CHD6, PLEKHA5, AC133919.1, ELOA, MYL6B-AS1, ENSG00000272931, XYLT2, MAZ, ROBO3, AKTIP, HID1, FOXL2, LINC00355, LINC00200, FLYWCH1, SMURF1, GBF1, TAGLN2,
LRRC75B, NFE2L1, GLRX5, PLCXD1, FAM220A, MRPL13, ZBTB22, RNVU1-18, NCOA2, CAND1, NRROS, AC102953.2, ZNF708, MCCC2, ZNF284, RECK, RASD2, ZSCAN32, ENSG00000279086, DSC2, TFPI2, ENSG00000267002, C8orf44, MIR451B, DHPS,
MRC2, CCNC, THBS1, LGALS12, PRDM10-DT, ENSG00000238287, AL139099.4, MEF2A, IPO8P1, GCKR, GBA1LP, SNX8, XRN2, SORD, PNMA8A, MIR194-2HG, ENSG00000264845, STX3, ENSG00000263809, TRIOBP, LINC02454, ENSG00000226435, GRHL1, EIF3H, TLK1,
PAN2, GOLT1B, SLC12A5, TAF5, COMT, FBXO44, WDR81, ZMYM6, PLEKHA3, DLGAP1-AS6, NKD2, LINC03099, PEDS1-UBE2V1, AF111167.1, GAR1-DT, CRYZL2P, ERCC6L, SAC3D1, ZNF367, ALOX12, SMAD3, SLC30A8, GATA5, FICD, ENSG00000272525,
LOC124904917, SCPEP1, UBE2J2, ENSG00000253981, ENTPD3-AS1, TWF1, APPL2, LRCH4, FAT1, AIRIM, GATAD2A, PIK3R1, SSTR5-AS1, CILK1, ENSG00000230952, UCHL5, FKBP2, ANP32AP1, MIR6821, GFOD3P, EPS8L1, RAPGEF1, CCDC144NL, MICU2, SLC9A7P1,
PRKACB, CCNYL6, ATP2B4, ICMT-DT, SMARCA5, ENSG00000280453, DNAJC3, AP5B1, AL162231.2, PLXDC1, TBC1D4, ARID2, LYPLAL1, SYCE2, TSPYL4, RIOK3, DDX23, KLK6, PKP2, SNORA78, PRIM2, STARD10, SSBP3P5, NOL4L-AS1, ENGASE,
SMC2, ENSG00000228201, FPGT, NCK2, IDNK, TMEM259, ZBED11, PIGL, PDE4D, BCKDHB, ENSG00000279656, KAT2A, DIPK1B, IRF3, LINC02860, ELP4, AFAP1-AS1, EPPK1, TAF9B, LMO7, SGK1, HMGXB4, PGAP6, ZNF71, ENSG00000260729,
MMP14, YIPF2, CLUHP3, HSPBP1, ENSG00000279799, NDUFAF6, CNBP, COPB2-DT, AHI1, LOC124904974, CLEC4OP, ADAM22, ANTXR1, WASHC3, ITGB1-DT, MIR3939, CITED4, DCAF16, ASCC3, LOC105370645, ARID4B, PINK1, ENSG00000282718, SMO, AMOTL1,
ACSF2, B3GNT4, COPS8, EEIG2, ALG2, SH3GL1, DCUN1D3, AC007405.2, GNG4, RAI14, TRAF3IP3, ICAM4-AS1, AP2A1, IZUMO1, COL21A1, ADSL, AC022098.2, XRCC6, GPR176, FAM111B, CELF1, CFAP99, CUTALP, ALDH1L1-AS2, IL5RA,
ENSG00000276087, C17orf67, NTN4, SFMBT2, KIF13B, RNVU1-24, PTGR2, SRD5A3-AS1, RNU6-1129P, GRIN2D, TPMT, AC131235.3, LOC101927793, PML, HSD17B6, ROGDI, MTRES1, KDM4B, ECHDC1, ZFP82, RPRD1B, AC012615.2, HADHA, CMPK2, NCLN,
ANGPTL8, YTHDC2, ENSG00000240429, PLIN3, TMPPE, CPEB1-AS1, ZNF451, AC053503.5, CFAP96, GNGT1, UCKL1-AS1, IGBP1, CAMKMT, ITGB3BP, ENSG00000260565, SAP25, AP001029.1, RCC2, STK4, FAM91A1, ITIH3, CDK8, AFG1L, CDKL3, ZBTB46,
NAP1L1, PORCN, LRAT, SPIN3, AL353622.2, LOC101928450, LYPLA1, KRI1, SYPL1P2, SNX11, PCSK6-AS1, MIR3178, MCU, IFT38, EIF3J-DT, GPR146, PDCD7, ENSG00000283549, ENSG00000270705, EGLN3, DNAJC24, CD63, LMTK3, AC009041.4, SENP1,
IL17RB, SERINC3, ENSG00000235333, LARP7, LINC02862, RIMS3, ZDHHC16, DTX3L, NDUFAF8, FZD1, CDCP1, SNIP1, DLST, EEA1, ENSG00000233806, LINC02613, ZNF837, JMJD4, TEX54, ACTR3, JADE2, RHBDL1, SDCBP, LSM10, AL031709.1,
UPF3B, AC034102.6, LINC01572, ENSG00000235189, SRSF6, IGSF11, ENSG00000251445, AC110285.6, MYL6, OR7E14P, POLD2, SYNE1, PKD1L2, RAC2, AC008750.5, STAMBP, MBD1, ATP2A2, HLA-F-AS1, ZC3H7B, ZNF8-ERVK3-1, KIF18B, ENSG00000243479, BTG1, KCNK12,
MRPL11, LAX1, SND1, WHSC1L2P, ERICH6-AS1, ENSG00000225880, POLR1E, FAM234B, ENSG00000275084, ERF, HLTF, ATP1B2, ENSG00000260350, ENSG00000271853, KANSL1-AS1, FH, JAK3, CHSY1, RPS18, AL391069.3, ENSG00000254854, CALR, CCNE1, FBXO10, ENSG00000270136,
LGR4, GAS2L1, SEL1L2, PROS1, ENSG00000215878, FKBP14, ZNF530, STPG3-AS1, APOA5, SLC11A2, MICAL1, FAM138E, ATG4C, SOS1, ENSG00000268564, CHMP4A, TUBA3FP, LIFR-AS1, ENSG00000261884, SH2D7, COX10-DT, SMARCE1, GTF2B, MPRIP, PLPPR1,
AC009511.2, DAPK3, LINC02882, ALDH1L1, TMED3, KCNH4, SPCS1, TAF6, ENSG00000255872, ADGRG3, BMP6, DLX4, GTF2E2, TNFRSF19, BICRAL, UQCRQ, SNX33, BAZ1A, ENSG00000253633, KLHDC1, JAM3, ST8SIA4, ST6GALNAC3, MYO5B, DHX32,
POPDC3, NKRF, POLQ, UBXN2A, GSTK1, ENSG00000260285, GOLGA4, SGPL1, SNORD23, GABARAPL2, AC074032.1, ENSG00000265888, ARFRP1, PAQR6, MARK4, SF3B4, MMP15, RNF152, ZNF511, GALNT5, EFHC1, TPRKB, CEP250, SMIM30, SOX9-AS1,
ECM1, ANKRD13D, C6orf62, AC119396.1, RAG2, ESRRA, CS, SHKBP1, AC002310.4, ZKSCAN2-DT, TMTC1, TMEM63B, LINC00898, RNU5E-1, ATG4A, ATP11B, SAMTOR, P4HA2, ARHGAP11A, CAD, EAF2, FRG1CP, DLC1, NKX3-1, N4BP2L2,
CAPZA2, MIR7845, SKIDA1, CDKL5, SFPQ, USP38-DT, ZNF518A, AL645941.1, ABHD18, ENSG00000272692, RNASEH2C, TIMM23B, RWDD2A, LMO2, RN7SL774P, FUNDC1, FAM174B, AL035701.1, FNBP1, TBC1D8B, TNFRSF6B, MADCAM1, AC026202.2, MIR4728, ADPGK,
USP39, DLG3, NEFH, DDX11L10, CSNK2A1, ENPP4, NUDT18, TTI2, PPIL6, GPATCH8, ZDHHC1, POLL, NDUFV2-AS1, ATF7, SPOCK2, ENSG00000232412, RPS11P5, H2BC21, KMT5C, FBXO27, FMR1NB, ENSG00000248161, TSPAN8, GNS, HSPE1-MOB4,
CREB3L1, ABLIM2, TTC23, F7, TAF6L, CFAP298-TCP10L, TTK, TJAP1, LYRM7, GIRGL, AP001160.3, HOXB6, AC005614.1, ZCCHC17, RAD51D, VAV2, PCYOX1L, LOC124900217, NSUN5P2, ENSG00000259943, VSIG10L, Z99774.1, NDUFA6-DT, NNAT, TEFM,
SBNO2, SAFB, NSUN7, ENSG00000252839, SLC30A1, NDUFS7, CFAP57, AC139530.1, ZNF252P, CDKN2A, KANK4, TEX261, IGSF8, ZNF184, SPAG8, ENSG00000236216, DCBLD1, ACOT11, LOC100130357, SNORA4, CHST3, PARP1, GTF3C1, BCOR, LSM3,
ZSWIM8, CALU, SPAG16, GCFC2, TIGD4, BUB1, POLE, SH3BP1, GYPC, SMYD3, SUMO2, MIR1282, NKTR, ENSG00000167774, MT-TF, UBXN10, DDN-AS1, AL355001.2, TNFAIP2, IL6, DDX19A-DT, TACC1, ANAPC13, SLC34A1, CCDC142,
ENSG00000267303, ENSG00000261759, TMEM107, ATRX, GSS, POMT2, LOC100507250, ENSG00000260101, SRSF11, TET1, NR2F1, FAM3C, CD70, PANK2, GUSBP5, NVL, SLC25A24, MIR26B, GGNBP2, CFAP73, HLCS-AS1, ENSG00000250061, CFL2, ENSG00000276141, HDAC11,
BCL6, ENSG00000250222, ENSG00000234636, RN7SL535P, PFKFB3, FAM50A, GPCPD1, RPL18, MRPL35, AC104984.2, HIVEP2, ENSG00000230284, H3-3A, TTC21A, KIF23, MSH5, WDFY1, AUP1, ATXN7L3-AS1, SNX2, RCHY1, ITPA, ENSG00000230530, ENSG00000258474, ANKRD10,
ENSG00000226200, PALD1, CREBL2, LOC124905068, KPNA4, MIGA2, TBX2, FLOT2, TIMM23, GLRX, MANF, NUDC, SBF1, ACY1, PITX1, FLVCR1-DT, TCEAL9, MRPS15, DDX39B-AS1, MTARC1, GBA1, SLC25A4, HNRNPAB, H4C4, ENSG00000261761,
ENSG00000263585, TRIM16, SFMBT1, ENSG00000271784, AC002401.1, B4GALNT2, MIR210, TNIP2, EED, STYXL1, LRP6, DSCR4, AC092944.1, DRC7, SPINK1, RRS1, DCTN1, ENTPD8, CPSF4, AC004706.1, HEATR5B, ZNF26, ANAPC7, SLC37A2, MHENCR,
NRAS, LARP4B, IFNLR1, XAB2, MAN1A2, STAG3L5P, WNT3, HTRA2, EID2B, TNRC6C-AS1, ENOX2, PSME3IP1, PLPP3, SENP7, AMPD3, PSMA2, KDM6B, AC010761.5, GOPC, ATP5MF, H6PD, CR1, LINC02693, RPL7AP34, ZNG1A,
FCSK, ENSG00000258658, RCN2, LRRC41, FAM184A, AC016405.2, SCDAL, ENSG00000228485, HM13, PTPN18, CLDN12, TRAPPC2L, CEP128, ELAC2, PRKACA, DPP7, UBE2Q2P1, LMNB1, PILRB, RHBDF1, DESI2, JAG1, LOC124906209, WFIKKN1, RNF146,
R3HCC1L, MAPRE2, AP005432.1, MRPS31, MEA1, EIF5A, BSN, HNRNPA2B1, DENND10, ING5, SAMD8, TSTD3, DNAJC11, CAPN10-DT, ZMYM5, DBI, EPM2A, MTHFD1L, ZNF607, PSMD2, RDH11, HADHB, MYORG, ZNF704, TAF7,
DFFA, ENSG00000283590, MFSD8, LRRC57, SLC9A3P2, ANXA3, COG5, AC013565.3, HDAC9, RFC2, TMEM200B, BIRC3, CLHC1, RN7SL431P, GGPS1, ENSG00000275198, NFIB, AGPAT4, ZW10, GIHCG, IFNAR1, BID, MAP4K5, ENSG00000231715, WDR5B-DT,
ZNF234, FBXO6, SLC5A11, ENSG00000268903, FHDC1, GPD2, KLLN, ENSG00000263884, MIR4258, SPAG5, ENSG00000268230, PLK1, DSCC1, FKBP11, IFT74-AS1, APOC2, BRD3, COQ8A, CHCHD5, ADAM11, C1RL-AS1, PON3, MRPL34, MANEAL, DNAJC2,
PRMT7, CWC22, FZD9, PRAME, IL10RB, ATP5PD, IL32, ABCB10, ADAMTSL2, CEP55, NAA50, SCML2, PRR14L, SUGT1P1, AC078846.1, CD27-AS1, PCBD1, LY9, AC100835.1, PELI3, AKAP8L, DDX49, KCTD11, DNAAF1, DYNLRB2,
KCTD3, SDHAF2, NPAS2, ADPRS, CDKN1C, ZSCAN16-AS1, POC5, AC099524.1, GXYLT1, MIPEP, LOC124906892, ZNHIT2, ZNF277, ENSG00000273155, NAIF1, POFUT2, SPNS2, KASH5, MAP4K1-AS1, TNFAIP8, HMMR, ENSG00000197182, CLUH, ADSS1, AC010997.3,
PLEK2, NUP93-DT, AL357314.1, DEPTOR, ENSG00000267360, DHX8, ENSG00000124593, CAPG, TENT5C-DT, SSU72P1, MIR4665, MX2, ENSG00000227799, YARS2, PLEKHG3, RABEP1, DUSP9, AP001107.2, ANKHD1-EIF4EBP3, ZNF18, CRLF3, LHX2, ITPRIPL2, RIOK2, TSEN15,
RNF13, GRIPAP1, OCIAD1, TMEM167B-DT, SLC35E2B, APOBEC3G, STK40, ZNF579, DDHD2, STXBP3, RDX, LINC01359, STT3A-AS1, AC015574.1, FKBP3, BORCS8, SYT9-AS1, UBE2R2, AC114730.1, ENSG00000259738, ABL2, COX5B, LINC02525, OFD1, OR51B5,
GCNT2, ASB1, NEK1, MIR23A, B4GALT7, ENSG00000283064, FBXL9P, MIR193BHG, PNPLA8, RTKN2, SELENOT, MAP2K7, SMAD7, PROX1, ZNF320, ENSG00000266575, MZT2B, UGDH, SMG8, PELO-AS1, ID2-AS1, CCNH, IFITM2, TTYH2, RNU1-108P,
LINC02872, ATAD1, SSRP1, COA4, SLC38A5, WASH2P, CYBC1, TM9SF4, ADAMTSL4-AS2, SMIM24, NAT10, SNHG28, SLC22A4, RAB8A, PITHD1, ENSG00000224358, SSC4D, TP53TG1, LYAR, EHBP1L1, AC018904.2, XPO6, RAB11A, ENSG00000267278, CDIPTOSP,
FAM86MP, ENSG00000234816, LOC124902108, PTENP1-AS, SPN, ALPK1, HSH2D, MIR6777, ENSG00000244036, METTL4, CDC42EP4, LHFPL2, AC093484.4, LRPPRC, AC027644.3, CHST2, LINC03008, RBM34, ENSG00000265818, CD22, ZNF681, SNORA64, NUTF2, ATAD3C, LY6G5B,
HS3ST5, ZNF781, SNORA20, PLEKHG6, CTSF, AC004528.2, SLC31A1, CIAO2B, DAGLB, CHAF1B, ENSG00000277108, ENSG00000259637, APOA1, SAR1B, MSANTD2, DLX3, DUS1L, NEDD4, ENSG00000246982, MIS18BP1, HUS1, ABT1, QSOX2, NRBP1, SLC38A12,
RARS2, ZNF433, AZIN2, MAST1, JCAD, KIAA0753, TUBA1B, PRC1-AS1, TMEM45A, CRACR2B, CDK17, FAM43A, NFE2L3, ENSG00000233766, ENSG00000279672, ENSG00000251484, ENSG00000258048, ZNF501, ATP6V0E2-AS1, PLOD1, RPP40, SIRPA, HDLBP, PCK2, MIR5093,
BARD1, LSM14B, LIMK1, TERC, YPEL3, ENSG00000243280, TBC1D24, AC073896.5, PARAIL, KLHDC9, NUCB2, CARMIL2P1, ADISSP, AL136295.2, AP001267.2, TMEM117, LINC03021, PJVK, ACTMAP, HISLA, ENSG00000259088, UNC50, ENSG00000276015, MSN, ETFRF1,
MED26, BEST1, LRRC45, MPHOSPH9, TUBB2B, WDR37, METTL2A, STC2, SLC2A4RG, DCHS2, CENPV, VAMP4, RNVU1-19, MFN1, ENSG00000227634, CENPL, CTDP1, ENSG00000279329, MXD3, SLC7A2, STK33, ENSG00000237301, HIRA, SLC46A1, APLF,
RTL10, OLMALINC, VEZF1, INKA2, BCAR1, TLL2, N4BP1, H1-5, NOL4L, OTUD6B, ASIC4, SNORA13, AL020997.2, GTF2IP12, PDE3B, TTC39B, FASN, PKN2-AS1, HS3ST3B1, PEX11G, MUTYH, TMEM218, KCNT2, H2BC13, USPL1,
SNHG4, ZCCHC8, LOC101928295, Z93241.1, ZSCAN21, GTF3A, METTL13, SNX5, RNF175, SNORD63, RNU4-52P, CCR5AS, DZIP1L, GOT1, CDR2-DT, EPB41L3, CENPO, ENTPD4, APP-DT, FAM149B1, SNHG8, MACROD2, SH3GLB1, KISS1R, SNORD38B,
ENSG00000260430, ZC3H12C, TMEM62, SMARCD1, TM6SF2, CEP44, TFRC, NANS, CACTIN-AS1, AL117379.1, WIPF3, ZDHHC12, FSTL3, FAR1, LOC124902280, GYG1, ENSG00000244560, CPSF6, CLTB, ENSG00000272277, ENSG00000279283, AP1S3, CT70, HSD17B8, ENSG00000260170,
DHCR7-DT, RTN4RL2, RBBP4, NEGR1, KMT2D, AC093677.2, HEXIM2-AS2, AP002433.1, AASS, PIGW, SORBS2, SAMSN1-AS1, ENSG00000223473, FBXO41, ENSG00000197582, ENSG00000140650, ENSG00000273106, PEAR1, ENSG00000223797, SAXO6, PLAGL2, AC087190.1, SCNN1A, AC123595.2, MFGE8,
ENSG00000267268, PHGDH, ANKH, PRELID3A, LOC105379327, FBXW8, BMP8B, PPIL3, YY1AP1, SIRT2, ENSG00000233396, CYP3A7, ENSG00000232727, MCRIP1, TRIO, AP006621.4, SOX2-OT, POLR1F, IL1RN, NR0B2, KIAA0825, ENSG00000281348, RNF157, PRKX, AC090527.3,
B4GALNT3, ENSG00000260498, INO80B, JMJD1C, VPS18, SOWAHC, RPA3, TVP23C, CALB1, AC096677.2, SEM1, SUPV3L1, PPP2CB, ZNF558, MRPL4, SNX10-AS1, AC002398.2, FCER2, RNF187, CCDC6, ENSG00000152926, MIR3193, VASH1, HTATIP2, SPO11,
ALS2CL, KLHL21, ZNF8, FNDC11, ZBTB3, VPS35, EPCAM, COPA, MAPT, MKI67, ENSG00000251685, LPCAT4, MPV17L, CYTH1, AL034397.2, FHIP2B, ENSG00000271200, MRAP2, CCT6P1, ODAM, CCAR2, HSD11B2, BSG, ENSG00000274934, JSRP1,
AC022087.1, ZNF219, ATAD3A, USB1, VEPH1, CYP2J2, C1orf174, ENHO, ENSG00000233058, GSN, ANKRD28, RBKS, MYOM3, SLC6A2, UBE2F, AP003068.1, RABL3, ITGAE, MEIG1, STK16, PICK1, ENSG00000270562, AXIN2, CFAP206, TUBB4B,
HEXIM1, EEF1A1P45, NME1, TBX18, HEXIM2, TPM3, GALNT13, RPS4Y1, SMARCD3, PAIP2, AC010336.1, ATG9B, STRN4, ANKS1A, STK35, SNORD42B, AL591845.1, UMPS, CRIM1-DT, ENSG00000270533, HDAC10, TRAF7, KIAA0930, PSMB2, MIR4716,
TRMT13, RPS6KB2, C19orf73, WDR70, SIX4, SNX1, SNORA24, ENSG00000272205, ENSG00000275161, SNRPB, AC136618.1, RBM15-AS1, ZNF490, B3GAT3, NUDT16L2P, OCEL1, CIB2, AC100778.3, PAX9, MIR4767, CAMK2N2, VPS52, RAB33B-AS1, ACD, ACOT1,
IL6R, BTN3A3, TMT1B, ENSG00000221990, HPR, ENSG00000277602, TRIM56, GSTP1, CEP78, PPRC1, HYAL2, XPO5, KCNN4, CD99L2, CDC37L1, PRMT1, CCNL1, LINC01778, LARP4, RN7SL851P, FN3K, KLHDC3, EYA3, GRM7, COL11A2,
HMOX2, CSNK1A1, SLC30A7, IL4R, FGFR1, RPL27A, AP2M1, PSD3, MIR4674, DNM3, HOXC10, MCPH1, DLG1-AS1, ENSG00000214433, AC015802.5, EDA, ARMCX5, AP001972.4, ENSG00000226247, SACK1A, AC018552.2, CLCN2, PPP1R16B, AC007950.2, DNASE1L2,
ENSG00000249240, LOC101928087, TM7SF2, FASTKD1, ENSG00000218027, ENSG00000279744, ATP13A4, SLC43A3, NEIL3, AC233992.1, RABEP2, FAM171B, TLE4, HIF1A, AC114730.2, NAA15, POLRMT, CEP135, RAB37, SNORA56, RN7SL121P, MAP3K4, PPP1R9A, LETM1, VPS33A,
CREB3, GIPC2, PUF60, ERAP1, MACF1, AC008825.1, BABAM2, FAM131C, AC068189.1, PPOX, MIR100HG, FGD6, ANKS1B, TESK1, C19orf84, PTTG1IP, CTNNA1, AHDC1, SEC63, SH3RF2, AP005273.1, HDAC4, BSCL2, PRRC2A, FYN,
MIR3148, AL451085.1, TAX1BP1-AS1, ARMC10, HOOK1, AATF, AL133467.2, IVD, LNX1-AS2, SMKR1, GNPAT, STAT3, IGFLR1, NUP153, AC008738.5, ACTR3C, AP004609.1, SNX17, RPL9, PTPN14, SLC35B1, ADGRA2, PTCH2, GTF2F2, ELAC1,
TRIM36, SSR1, ICE1, GPRASP3, HCG15, HSPA1B, DENND5B, ENSG00000259522, SLC9A3-OT1, RPS27A, STYK1, THAP8, DPH5-DT, REC114, AL121761.1, EIF1AX-AS1, RALGAPA1P1, GAN, RN7SL146P, MIR4470, ABCC13, C2orf72, ACSS3, IQCE, SLIRP,
LINC01410, SNORA50C, ARHGAP29-AS1, TSPAN3, DNAJC19, ENSG00000237276, CBS, TTC31, ENSG00000268983, ZNF675, ENSG00000206828, RAB35, PLXNA2, SLC23A2, TAPT1, GEM, CHMP1B, PANK1, KIF20B, ZMYND10, ATP6V1A, RALGAPB, AP2A2, ENSG00000279901, CNOT11,
SLC39A11, PRKCSH, CAPN7, IRGQ, FCHO2, IARS2, MYB, ENSG00000256028, RDM1P5, ENSG00000267477, ENSG00000225806, C6orf47, MIR4664, CNN1, AC242426.2, PXDC1, IGF2BP1, HEYL, PRRG1, CRB3, SYAP1, XRCC4, CACNA1G, PLA2G4B, ACE,
KIF14, CIBAR1-DT, MISFA, MVB12B, MLF2, STK32C, ZNF468, TRIM39, ENSG00000266933, ENSG00000279005, NDUFC1, RGMB-AS1, PRCP, ENSG00000166848, ADNP-AS1, SPMIP8, SPART-AS1, AL136307.1, ZNF562, HPF1, LRSAM1, MDK, DOP1B, ATXN7L1, S100A1,
RAB28, MISO1, S100Z, UNKL, AGMAT, MCM8, ENSG00000256377, PMVK, IMMP2L, ARMH1, MAP2K4P1, ATP9A, ATP2A3, BNIP3, FASTKD5, C1orf52, PPP1R10, PHYHIPL, SLC30A6-DT, DIABLO, TGFBR2, FBL, TIGD2, EFCAB6-DT, BCKDHA,
PEMT, HCCS, EPG5, CRYBG2, CHST13, OS9, TNNT1, SLC40A1, ZFYVE27, ENSG00000264589, CEP170, TEAD2, MDC1, INTS11, ENSG00000254791, PRSS36, PCGF6, ZNF542P, PHAX, VIM-AS1, AC015917.2, SUGP1, METTL5, ENSG00000273677, KDM5B,
PRR5, MFAP3, NDUFA8, FAM110B, RALA, SNORD33, NR4A1, TLCD5, AC135050.3, SERPINE1, SLC7A6, AL592295.4, DUSP12, SLC8B1, ENSG00000256030, ENSG00000228616, LYRM1, CCDC137P1, ZNF610, JAK2, DENND6A, LINC01779, TMEM95, HEY2, TMEM263
